# cellular response to interferon-beta

Organism: Rattus norvegicus
Source: Gene Ontology annotations
Aspect: biological process
Evidence codes: IBA biological aspect of ancestor; IEA electronic annotation; IEP expression pattern; ISO sequence orthology; ISS sequence or structural similarity

Any process that results in a change in state or activity of a cell (in terms of movement, secretion, enzyme production, gene expression, etc.) as a result of an interferon-beta stimulus. Interferon-beta is a type I interferon.

Genes annotated directly (12):
- Aim2 (absent in melanoma 2): acts upstream of or within, ISO | involved in, IEA; IBA
- Camk2a (calcium/calmodulin-dependent protein kinase II alpha): involved in, ISS; ISO
- Capn2 (calpain 2): involved in, IEP PMID:23390485
- Gbp2 (guanylate binding protein 2): acts upstream of or within, ISO | involved in, ISO
- Gbp4 (guanylate binding protein 4): acts upstream of or within, ISO | involved in, ISO
- Hcn1 (hyperpolarization-activated cyclic nucleotide-gated potassium channel 1): involved in, IEP PMID:23042740
- Ifi214 (interferon activated gene 214): involved in, IEA
- Irf1 (interferon regulatory factor 1): involved in, IEP PMID:21261980; ISO
- LOC102556096 (pyrin domain-containing protein 3-like): involved in, IEA; IBA
- LOC148001820 (interferon-activable protein 203-like): involved in, IEA; IBA
- Mnda (myeloid cell nuclear differentiation antigen): acts upstream of or within, ISO | involved in, IEA
- Tlr3 (toll-like receptor 3): involved in, IEP PMID:15661832

Genes annotated directly: acts upstream of or within, ISO (8):
Ddx41, Gbp1, Ifit1, Ifit3, Mavs, Sting1, Traf3ip3, Trex1

Genes annotated directly: involved in, ISO (14):
Acod1, Calm1, Calm2, Calm3, Cdc34, Ifitm2, Ifnar1, Ifnar2, Ifnb1, Ndufa13, Oas1a, Stat1, Stat4, Ube2g2

Genes annotated directly: involved in, IBA (7):
- LOC134483037 (interferon-inducible GTPase 1-like)
- Igtp (interferon gamma induced GTPase)
- RGD1559575 (similar to novel protein)
- Ifgga4l (interferon-gamma-inducible GTPase 4 like)
- Ifi47 (interferon gamma inducible protein 47)
- Ifgga2l1 (interferon-gamma-inducible GTPase 2 like 1)
- Irgm (immunity-related GTPase M)

Genes annotated directly: involved in, IEA; ISO (5):
Trim6, Ube2k, Pnpt1, Htra2, Gbp7

Identifier: GO:0035458
Synonyms: cellular response to fiblaferon; cellular response to fibroblast interferon
Parent terms: is a response to interferon-beta; is a cellular response to cytokine stimulus
